# HOXA9 (homeobox A9)

Organism: Homo sapiens
Source: ChEA3 tissue library, lung
Content: genes co-expressed with the factor in samples of this tissue

Co-expressed genes (300):
HOXA10, HOXA7, KIF1A, HMX3, TUBB2B, ENHO, UTS2R, CHRNB2, SEPTIN3, KIF5A, DPYSL5, HOXD13, CDH22, DLGAP3, HOXA6, TUBA1B, BRSK2, UBE2QL1, NXPH4, TMEM151B, MAZ, CBLN1, KIF5C, TMEM179, HCN3,
CERS6, HOXD3, CACNA1B, RAB39A, HMX2, SCRT1, XKR7, IL17RB, EFNA3, RIMBP2, B4GALNT4, NRXN2, PDZD4, NKAIN1, MEX3A, LRRC14B, CDK5R1, ADGRB2, SLC25A24P1, MGAM2, OGDHL, HOXC4, RAB28P5, KIT, LA16C-60H5.7,
ACTL6B, HAND2, RFPL3S, SOWAHA, RUNDC3A, GRM2, POU2F3, TTBK1, CHD5, MAPK8IP1, CBX2, CCDC92B, TCP10L, CELF3, CRMP1, STMN3, CDK5R2, FOXN4, SEMA6C, RIMS3, AC009336.19, IGLVIVOR22-1, MARCKSL1, CASP8AP2, ALX3,
ANKRD13B, PPM1E, RP11-844P9.2, C2CD4C, RP4-604G5.3, TMEM121B, HES6, DCUN1D2, PFN1P8, PODXL2, CELSR3, CDH24, ETNK2, DPYSL3, RP11-723O4.3, GAL3ST3, RCOR2, DIPK1C, PARP1, RP11-763B22.7, KCNH2, NCAM1, PGAM2, INSM1, CENPV,
OR5BA1P, KCNJ4, PFN1P3, SNAP91, SCAMP5, BRSK1, AC243790.1, IGSF9, LHFPL4, JAG2, GNG4, ADGRL1, RP11-690I21.3, ACTG1P22, UNC13A, FERD3L, RSPO4, BARHL1, FEZF1, EPHA8, ADAM22, SCG3, RBM38, RP11-12A20.4, HOXD10,
RP11-505K9.4, RP11-795F19.5, KCNC1, RP11-551L14.8, TUBA3E, NSG1, ST3GAL1P1, POU2AF2, BTNL10P, RP11-752G15.4, RNF186, PSD2, HOXC10, SYP, STMN1, TFDP1, HOXA1, MANEAL, TDH, HMGN2P15, DFFBP1, RP11-522B15.6, PTCHD3P1, ULK4P1, LMAN1L,
MAPK8IP2, AC018804.6, ATP1A3, RP11-506K19.1, AC073464.7, RP11-496H1.1, RP11-834C11.12, UNC5A, HOXC9, DCAF12L1, EN2, KDM4A, GPRIN1, XXBAC-BPG181B23.6, SOX9, TFAP2E, CCL27, CDRT15, PCBP2, TRGV1, DDN, HMGB2, SKOR1, TNFSF11, ESPN,
SLIT1, ZBTB12, GPC2, LZTS1, TMEFF1, KRTAP5-2, ARHGEF19, TMEM198, HPCA, OBI1, MYH7, ASRGL1, GPR146, DONSON, WNK2, CADM3, AZGP1P1, AC055876.1, TRIM26BP, OOSP1, AC092159.1, RP11-303G3.6, RP11-848G14.2, TP73, IGSF21,
MEP1B, KRT28, AC243587.1, HMGN2P5, AC114737.3, SLC38A3, C14orf180, COL2A1, NUS1P2, HLA-DPB2, CPLX1, TSSK2, RP11-586K12.13, MYB, STRIP1, RP11-346J10.2, GSTM3P1, BMS1P7, RP11-727A23.8, SLC37A4, BCRP1, PDX1, KCNH4, AC131097.4, RP11-1280N14.3,
CUX2, RP11-508N22.9, FXYD6-FXYD2, GFOD3P, RP11-672F9.1, CYP4F25P, RP11-403I13.4, CLDN34, FAM25BP, DEFB109B, ULK4P3, MRPL35P3, RP11-402G3.5, SMURF2P1, AQP2, RP11-741G21.1, CDRT15P1, CTC-312O10.2, HELT, DHX9, RP11-131M6.1, HS6ST3, GPR79P, RP11-84A14.6, LGALS9DP,
DLL1, RP11-123K3.4, LY6L, CYP4A26P, PFN1P4, GOLGA8M, XX-FW81066F1.2, OR6U2P, GDAP1L1, OR5BK1P, CCM2L, HCG22, RP13-210D15.4, RP11-481L19.3, NUP210P3, OR10AB1P, COX7BP2, GRIFIN, VCX, ENPP7P7, PTP4A1P6, RP11-250H24.2, NIPA2P1, FAM25A, RP11-481L19.2,
AC090774.2, TUBB, RP13-228J13.10, CTD-2285G11.1, LBX1, ENPP7P5, DHRS13, FAM238A, SAPCD1, AC007272.3, RP11-266K4.1, RP3-511B24.5, ULK4P2, FAM74A3, LINC03124, CSPG4P5, NMNAT2, AVIL, SPINK7, REG3G, AC027682.1, CTC-250P20.2, AC005779.2, PLGLA, PDZK1P1
